Organism: Mus musculus
Source: singleCellBase
Tissue: Embryos

Markers, PMID 31086336 (2):
- Gata1 (GATA binding protein 1)
- Klf1 (Kruppel-like transcription factor 1 (erythroid))

Cell type: Blood cells, Embryos
Papers: Molecular recording of mammalian embryogenesis
